Organism: Danio rerio
Source: Alliance of Genome Resources disease annotations
Evidence codes: IEA electronic annotation

Associated genes (4):
- prlra (prolactin receptor a): implicated via orthology, IEA based on PRLR (Hsa)
- prlrb (prolactin receptor b): implicated via orthology, IEA based on PRLR (Hsa)
- wnt7ba (wingless-type MMTV integration site family, member 7Ba): marker via orthology, IEA based on WNT7B (Hsa)
- wnt7bb (wingless-type MMTV integration site family, member 7Bb): marker via orthology, IEA based on WNT7B (Hsa)

Disease: breast fibroadenoma
A breast benign neoplasm comprised of fibrous and glandoular tissues located in breast.
Identifier: DOID:1618
Synonyms: cellular fibroadenoma; complex fibroadenoma of breast; fibroadenoma of breast; juvenile fibroadenoma; juvenile fibroadenoma of breast
Parent terms: is a breast benign neoplasm; is a Fibroadenoma
